# negative regulation of epidermal growth factor receptor signaling pathway

Organism: Xenopus tropicalis
Source: Gene Ontology annotations
Aspect: biological process
Evidence codes: IBA biological aspect of ancestor; ISS sequence or structural similarity

Any process that stops, prevents, or reduces the frequency, rate or extent of epidermal growth factor receptor signaling pathway activity.

Genes annotated directly (1):
- zfyve28a (zinc finger FYVE-type containing 28a): acts upstream of or within, ISS | involved in, IBA

Genes annotated directly: involved in, IBA (8):
- spry3 (sprouty RTK signaling antagonist 3)
- spry2 (sprouty RTK signaling antagonist 2)
- tnk2 (tyrosine kinase, non-receptor, 2)
- LOC100493455
- spry1 (sprouty RTK signaling antagonist 1)
- errfi1 (ERBB receptor feedback inhibitor 1)
- spry4 (sprouty RTK signaling antagonist 4)
- cblc (Cbl proto-oncogene C)

Further genes annotated to more specific terms (1):
zgpat

Identifier: GO:0042059
Synonyms: down regulation of epidermal growth factor receptor signaling pathway; down-regulation of epidermal growth factor receptor signaling pathway; downregulation of epidermal growth factor receptor signaling pathway; negative regulation of EGF receptor signaling pathway; negative regulation of EGF receptor signalling pathway; negative regulation of EGFR signaling pathway
Parent terms: is a regulation of epidermal growth factor receptor signaling pathway; is a negative regulation of ERBB signaling pathway
Regulates: negatively regulates epidermal growth factor receptor signaling pathway
Child terms with annotated genes: negative regulation of epidermal growth factor-activated receptor activity (2)
